Regulator: ARID1B (AT-rich interaction domain 1B)
Species: Homo sapiens
Database: RegNetwork

Targets (5):
- ARID1B (AT-rich interaction domain 1B)
- IGH (immunoglobulin heavy locus)
- SMAD9 (SMAD family member 9)
- SMARCA2 (SWI/SNF related BAF chromatin remodeling complex subunit ATPase 2)
- SMARCA4 (SWI/SNF related BAF chromatin remodeling complex subunit ATPase 4)
